Organism: Homo sapiens
Source: Enrichr library Orphanet Augmented 2021
Set type: genes associated with a disease
Resource: http://www.orphadata.org/

Genes (102):
FCGR3A, CCR1, SIRPA, VSIG4, TLR8, CMKLR1, FBXL5, TLR2, MTMR3, TMEM176A, PSAP, CPQ, OS9, RNASE6, SIGLEC9, SARAF, CD163, PLXDC2, CD300C, PLEKHO2, YPEL5, GALC, SUSD6, TLR4, SERINC1,
PBXIP1, CD14, CD300LF, SLC7A7, FCER1G, LMBRD1, FCGRT, CTSB, HCK, ATP6V1B2, CST3, SIGLEC7, WBP1L, GASK1B, FCGR1CP, MPEG1, C1QB, FTL, KIAA0513, CYP27A1, TPP1, MS4A4A, C1QA, GNS, ADORA3,
FCGR1A, PSEN1, CLEC5A, TMEM176B, CALCOCO1, MAN2B2, GSN, HK3, SIGLEC1, GGTA1P, CD93, CSF1R, ATP6AP2, CTSO, RCBTB2, GNPTG, MS4A6A, SLAMF8, NAGK, LRRK2, CLEC10A, SLC15A3, PLD3, BST1, ATOSB,
TYROBP, NFAM1, FGL2, ASAH1, FKBP15, TMEM127, MNDA, TGOLN2, CTSD, RNF130, PLBD1, ITM2B, SDCBP, STAB1, TRANK1, TCN2, RASSF4, ADA2, TOM1, C3AR1, TM6SF1, TFEC, ATP6V0D1, FPR3, HNMT,
CYRIA, RNF13

Gene set: Infantile Krabbe disease ORPHA:206436
